Organism: Homo sapiens
Source: Enrichr library Rummagene signatures
Set type: gene sets mined from supplementary tables of open-access papers
Resource: https://rummagene.com/

Labelled up (487):
ABCG4, ABL1, ADAMDEC1, ADHFE1, AGBL1, AMER1, ANKK1, ANKUB1, APOC3, APOL1, APOL2, APOL3, APOL4, APRT, AREL1, ARHGAP30, ARHGAP33, ARHGAP9, ARID3C, ARID5B, ARRDC4, ASS1, ATF4, ATP1B3, ATP5MF,
ATP9B, ATR, AUTS2, AWAT2, BAIAP2L1, BANF2, BARX2, BEND5, BMAL2, BPIFB6, BRD8, BRWD1, CABP2, CAMKK2, CANX, CAPZA2, CAPZA3, CARD9, CASKIN1, CBLN2, CCDC38, CCDC59, CCL4, CCL4L1, CCL4L2,
CCM2L, CD180, CD209, CD84, CDNF, CFAP43, CFAP74, CFHR1, CFHR2, CFL1, CHCHD7, CKMT1A, CKMT1B, CLDN1, CLDN19, CLIC4, CLRN1, CLSTN2, CNBD1, CNST, CNTN6, COL22A1, COL27A1, COL8A2, COX20,
COX7C, CPLANE2, CPNE5, CRIPT, CRISP3, CSH1, CSH2, CSHL1, CSPG5, CSTF3, CTNNA3, CTPS1, CTSG, CYP46A1, DCAF4, DCAF4L1, DCAF4L2, DDRGK1, DIAPH1, DIO2, DLGAP5, DMGDH, DNAH17, DPYD, DYDC2,
ELFN2, EMB, EMX1, ENTHD1, EPB41, EPGN, EPHA10, EPN2, ERG28, ERICH5, FABP5, FABP5P3, FAM20B, FAM234A, FAM47A, FAM47B, FAM47C, FAM47DP, FARSA, FER1L5, FIBIN, FIGNL2, FKBP2, FOXP1, FSIP2,
FTH1, FTSJ3, FYB1, GABRA6, GADD45GIP1, GALNT14, GCNT2, GDF5, GDPD4, GFPT1, GH1, GH2, GKN2, GLS2, GPER1, GPM6B, GPR155, GPR45, GRAP, GRAPL, GRHL1, GRIK3, GRPEL1, GTF2IRD2, GTF2IRD2B,
GYPA, GYPB, GYPE, H2AC12, H2BC13, H2BC5, HHIPL1, HID1, HMMR, HNRNPA1, HNRNPA1L2, HNRNPA1L3, HNRNPA2B1, HRNR, HS3ST4, HS6ST3, HSD17B3, HTR2C, IGSF1, IL17C, IL22RA2, IMPG1, INCA1, INTS9, ITM2A,
IYD, KCNH5, KCNJ13, KCNK13, KIF18B, KIR2DL1, KIR2DL2, KIR2DL3, KIR2DL4, KIR2DL5A, KIR2DL5B, KIR2DP1, KIR2DS1, KIR2DS2, KIR2DS3, KIR2DS4, KIR2DS5, KIR3DL1, KIR3DL2, KIR3DL3, KIR3DP1, KIR3DS1, KLF2, KRABD5, KRAS,
KRT74, KRTAP20-2, KRTAP3-3, KRTAP4-11, KRTAP5-10, KRTAP5-2, KRTAP5-5, KRTAP5-7, KSR2, LCE1B, LCE1C, LCE1E, LCE6A, LDHAL6A, LDHAL6B, LDOC1, LIMS2, LRRC1, LRRK2, LRRTM2, LYPD1, LZTS1, MAT1A, MBOAT1, MDP1,
MIPOL1, MON1B, MRC1, MRPL19, MSH2, MT1X, MT2A, MTCL2, MTUS1, MYO16, MYT1, NAA40, NANS, NAP1L4, NAXE, NEXMIF, NGEF, NHERF4, NINJ2, NKAIN3, NKX1-1, NLGN1, NLRC3, NPHP4, NPTX1,
NRXN1, NXNL2, NYAP1, OLFM3, OOEP, OR10Q1, OR13D1, OR13F1, OR1C1, OR1D2, OR1D4, OR1D5, OR2J1, OR2J2, OR2J3, OR4Q3, OR51E1, OR52R1, OR5D18, OR5K1, OR5K2, OR6Y1, OR8B8, OR9K2, P2RX6,
PACSIN1, PANX2, PARK7, PAX1, PAX6, PCYT1B, PDE1C, PGF, PHC1, PHF21B, PIK3R5, PKNOX2, PM20D1, PMS1, PNMA8B, POU3F2, PPIB, PPP6R2, PRDM7, PRDM9, PRR23A, PRR23B, PRR23C, PRSS16, PSMD2,
PTX4, RAB37, RAB4A, RASGRP3, RBBP8, RBIS, RBM14, RBM14-RBM4, RBM20, RBM33, RELN, RGS7BP, RHEB, RIPPLY1, RNF166, RNH1, RPGRIP1, RPL17, RPL21, RPL23A, RPL26, RPL26L1, RPL29, RPL32, RPL37,
RPL5, RPS26, RPS26P11, RPS4X, RPS8, RPSA, RPSA2, RYR2, S100A14, S100A7, S100A7A, S100A7P3, SAMSN1, SCN5A, SCYL2, SDCCAG8, SDR16C5, SEC13, SEC61A1, SEPTIN3, SEPTIN7, SERPINB6, SET, SETSIP, SGCB,
SH2D1A, SH2D7, SH3KBP1, SHARPIN, SHISA2, SHOX2, SIRPB1, SIRPG, SKIC3, SLC10A4, SLC10A7, SLC11A1, SLC20A1, SLC22A7, SLC25A32, SLC34A1, SLC35E4, SLC43A2, SMDT1, SNTB2, SON, SOWAHA, SOX10, SOX14, SOX21,
SPACA4, SPAG8, SPATA31A1, SPATA31A3, SPATA31A5, SPATA31A6, SPATA31A7, SPATA31C1, SPATA31C2, SPATA31E1, SPATA45, SPHKAP, SPRED3, SRRM4, STMN2, STOML3, SUSD3, SYNM, SYT4, SYT6, TAF4B, TASL, TCEA2, TEX26, THOC6,
TJP2, TLCD3B, TLN1, TM4SF1, TM6SF1, TMA7, TMA7B, TMEM175, TMEM221, TMEM266, TMEM82, TNXA, TNXB, TPP1, TRAF3IP3, TRAPPC10, TRAPPC2, TREML1, TRIM62, TRIM66, TRPS1, TTC16, TTC39A, TTLL13, TUBA1C,
TUBB2A, UBC, UBXN10, UFD1, UGT2A2, UMODL1, UNC5D, UNC93B1, URGCP, USP17L1, USP17L10, USP17L11, USP17L12, USP17L13, USP17L15, USP17L17, USP17L18, USP17L19, USP17L2, USP17L20, USP17L21, USP17L22, USP17L24, USP17L25, USP17L26,
USP17L27, USP17L28, USP17L29, USP17L3, USP17L30, USP17L4, USP17L5, USP17L6P, USP17L7, USP17L8, VSX1, VWCE, WDR26, WDR97, WFIKKN2, XKR4, YJEFN3, YWHAE, ZDHHC20, ZDHHC23, ZMYM6, ZNF160, ZNF266, ZNF275, ZNF3,
ZNF326, ZNF347, ZNF420, ZNF471, ZNF561, ZNF562, ZNF608, ZNF665, ZNF780A, ZNF846, ZSCAN12, ZSWIM2

Gene set: PMC4694986-oncotarget-06-27239-s003.xlsx-fold Change up-Unnamed 1
Study: PMC4694986
